microRNA set: positive regulation of epidermis development (GO:0045684)
Species: Homo sapiens
Database: miEAA, GO Annotations indirect mature

microRNAs (40):
hsa-miR-106a-5p, hsa-miR-106b-5p, hsa-miR-122-5p, hsa-miR-124-3p, hsa-miR-154-5p, hsa-miR-17-5p, hsa-miR-204-5p, hsa-miR-20a-5p, hsa-miR-20b-5p, hsa-miR-211-5p, hsa-miR-302c-5p, hsa-miR-30a-3p, hsa-miR-30d-3p, hsa-miR-30e-3p, hsa-miR-3143, hsa-miR-329-3p, hsa-miR-335-5p, hsa-miR-3609, hsa-miR-362-3p, hsa-miR-3941, hsa-miR-4490, hsa-miR-466, hsa-miR-4672, hsa-miR-4704-5p, hsa-miR-4755-5p,
hsa-miR-4774-5p, hsa-miR-4796-3p, hsa-miR-497-3p, hsa-miR-5006-3p, hsa-miR-519d-3p, hsa-miR-526b-3p, hsa-miR-548ah-5p, hsa-miR-5701, hsa-miR-603, hsa-miR-623, hsa-miR-6776-3p, hsa-miR-6806-5p, hsa-miR-6832-3p, hsa-miR-8485, hsa-miR-93-5p
